Transcription factor: ZNF254 (zinc finger protein 254)
Species: Homo sapiens
Database: DoRothEA, low-confidence levels D and E
Confidence scale: A (highest, curated) to E (lowest, predicted from motifs or co-expression)

Confidence E, positive mode of regulation (187):
ABI1 AGK ALG10B ANKHD1 ARHGAP12 ARID4A ARK2N ASB3 ATAD2B AUH B3GAT2 BRWD1 C11orf65 C15orf40 CAAP1 CBFB CCT7 CDRT4 CENPC CEP57 CEP95 CHIC1 CMC1 CNOT2 COA1
CPEB3 CTDSPL2 CXorf38 DCP2 DCUN1D4 DENND6A DPY19L4 DUS4L ELOVL7 EPC1 EPM2AIP1 ERCC5 ETNK1 FAM117B FBXW7 FGD4 FMR1 FZD6 GALNT3 GCFC2 GLMN GOLGA6L9 GPATCH2 H2BC5 HNRNPD
HYCC2 IKZF5 INTS4 IPMK KHDC4 KLHDC1 KLHL28 KPNA5 KRABD5 LCN12 LCORL LPAR6 LRIG2 MALT1 MAPK8 MARCHF5 MARCHF7 MBTD1 MCM9 MDM2 METTL15 MFSD8 MICU3 MIER1 MOSMO
MRRF MTAP MTF2 MTMR10 NAA35 NT5C3A ODF2L ORC2 OSBPL2 PAN3 PAWR PAXBP1 PHF20L1 PHTF2 PIAS2 PIGL POC1B PPP4R2 PPP4R3A PRKCI PSMD8 PSME3IP1 PTBP2 PUS10 QSER1
RAPGEF6 RASA2 RBAK REPS1 RFX3 RINT1 RPRD1A RSBN1 RSRC2 RUFY2 SCFD1 SENP6 SGK3 SH3YL1 SIAH1 SLC30A7 SMC5 SNX13 SNX5 SP3 SPATA13 SPATA7 SPICE1 ST7L SUDS3
TAF1D TASOR TDRD3 THUMPD2 TIAL1 TLK2 TMEM128 TMEM161B TMEM41B TMEM65 TRMT11 TTC17 TTC19 UBE2W VANGL2 VPS18 VPS54 WDR33 XRN1 YAF2 ZBTB33 ZMYM2 ZMYM4 ZMYM5 ZMYM6
ZNF100 ZNF107 ZNF136 ZNF140 ZNF141 ZNF148 ZNF18 ZNF207 ZNF224 ZNF227 ZNF26 ZNF260 ZNF292 ZNF383 ZNF43 ZNF430 ZNF431 ZNF439 ZNF451 ZNF506 ZNF563 ZNF571 ZNF595 ZNF600 ZNF654
ZNF675 ZNF678 ZNF680 ZNF700 ZNF708 ZNF721 ZNF726 ZNF738 ZNF90 ZNF91 ZNF92 ZNF93
